ZNF132 (zinc finger protein 132)
Homo sapiens, ChEA3 tissue library, ovary

Content: genes co-expressed with the factor in samples of this tissue

Co-expressed genes (300):
EXOC5P1, PHF7, BCLAF1P1, ICE2P1, RPS15AP6, OR13C6P, RP11-209M4.1, RP11-736I10.2, AC020915.2, AC005105.2, RP11-20P5.2, YWHAZP7, DNAJA1P4, CHCHD2P8, PIEZO1P2, MYL12AP1, CTD-2509G16.3, RP11-404K5.2, CHTF8P1, PCP2, SDHCP1, MSL3, OR2S1P, ERVFRD-3, RP11-438O11.1,
AC109344.1, EFCAB9, TOB2P1, CYP4F29P, RP11-561N12.1, LYPLA1P3, C11orf87, UBE2D3P3, ZNF391, AC092638.2, RP11-259G18.2, THPO, RP11-457D20.2, TSGA13, ZNF285BP, NPM1P2, TCAM1P, FYB2, AC004980.9, VN1R78P, AL121578.7, VENTX, MTCYBP13, WDR41, OR7E125P,
KRT18P5, ATP5F1AP3, GBX1, RP11-22C11.1, CFAP52, CTD-2116N17.1, HSP90B2P, RPS20P21, BRMS1L, MYO3A, SLC2A5, NGB, MISO1, CTD-2007N20.1, ABC13-47656900H15.1, RP11-30B1.1, NPM1P10, CICP13, ZKSCAN4, RPL21P129, HCG22, RP3-486I3.4, DNAJC18, SHKBP1, RPS2P35,
SEPTIN8, RP13-347D8.7, SDCBPP3, HNRNPA1P12, GPR155, RP11-536C10.1, RP1-179P9.3, DCLK3, C2orf69, OAZ3, IGHV7-56, MARVELD3, VPS4B, AC126544.4, OR2T29, GVQW1, GPRASP2, GABRA1, KHDC1, RP4-718P11.1, CYP2T3P, RP11-574F21.3, HAUS6P3, CNDP1, RP11-333E13.4,
CTC-360J11.4, KRT18P26, NLGN4Y, RP11-365D23.4, BBS9, RP11-179H18.5, HINT1P1, PUS10, MTCO3P12, PPM1B, GLCCI1, DCAF8L2, CPLX3, TPCN1, ZNF772, PPP1R11, AC111200.2, AC012454.4, KRT18P58, NEUROG2, ANAPC4, MRAP2, GRAMD4P3, RP11-274B21.1, SP5,
MVB12B, ZBTB8B, FAM3B, MKNK2, CHGB, DCAF17, KIR3DX1, WWOX, RBM6, PRSS50, SLC9A7, PIGA, ZNF527, BAK1P1, BRD3OS, ICE2, AC000095.12, RP11-571F15.2, RP11-729L2.2, USP37, RP5-859M6.1, OXER1, DORIP1, PNPLA4, ICA1,
RPL3P5, RPL3P12, CDC20B, LINC00933, RP11-927P21.5, PCDH11X, STON1-GTF2A1L, CICP16, AP002962.1, RP11-208P4.1, ABC12-47964100C23.1, RP11-788M5.3, CFAP299, RP11-173M1.5, HENMT1, TERF1P1, HRH3, RP11-723O4.3, RUNDC1, B3GAT2, C3orf62, CCDC13, PLCD4, ZNF682, THAP9,
TAS2R15P, RP11-548K12.5, RP11-252A24.2, OPRD1, SLC26A10P, PTPRT, PKMP2, BET1, MVK, RP11-83J16.3, RP11-9D8.1, SFSWAP, PNRC2P1, KRT18P21, RP11-47I22.4, ZNF849P, HSD17B7P2, KRABD5, MTAPP2, TYW3, PLPPR4, CCDC144BP, RASGEF1B, RP11-551L14.4, CSTL1,
SLC4A10, HMGB3P1, EN2, RP11-551G24.2, CSPG4P5, SLC17A4, RP11-257I8.1, MPHOSPH8, DCTN6, RP11-674I16.2, RP11-430C1.2, IL5RA, TIPE3, CASP16P, SLC14A2, JAM2, NPM1P46, RGS17, RP11-478B9.3, RP11-39C10.1, WFDC1, EEF1A1P31, COX6CP8, MTCO3P17, SNRNP35,
STS, SEZ6L2, CYP3A7-CYP3A51P, RP11-22B10.3, SLC2A3P4, C20orf202, RP11-332O19.2, OR4A14P, WDR88, SPIN3, HSPA8P7, BNIP3P29, CPSF7, IL6STP1, EPS15, ZNF37A, AL121657.4, HSPA8P11, HNRNPA1P11, CTD-2410N18.5, CPLANE1, MTND2P40, ADAM28, RPL21P32, KRABD2,
RPL31P7, SPATA31F2P, PHACTR3, AC006328.1, AC012005.2, RPL5P18, ETF1P1, IGFLR1, KIAA1143, RHOXF2B, AC009963.6, POLR3C, RP11-228M15.1, CDCA3, HORMAD1, NPM1P28, CTA-415G2.2, HIGD1C, RP11-310H4.6, SETP22, THAP12P2, RP11-107K17.2, GLRX3P2, HNRNPA1P73, RP11-42O15.2,
OR7E117P, RP3-415N12.1, ZNF736P8Y, FAM133CP, HNRNPCP6, RP11-18B3.3, CTAGE11P, RP11-2G17.1, RP11-5A11.2, ZFP37, FARSBP1, CD1E, DEPDC4, RP11-204E4.4, CEP83, MTND1P34, RAB41, CSRP3, AC005776.1, RP11-481A20.10, SETP11, RP13-93L13.1, KLF8, ZNF852, RP11-317B7.2
